# GO0006259 dna metabolic process

Organism: Homo sapiens
Source: miEAA, miRWalk GO mature

microRNAs (48):
- hsa-miR-335-5p
- hsa-let-7e-5p
- hsa-miR-339-5p
- hsa-miR-1250-5p
- hsa-miR-17-5p
- hsa-miR-16-5p
- hsa-miR-149-5p
- hsa-miR-484
- hsa-miR-7-5p
- hsa-miR-106a-5p
- hsa-miR-93-5p
- hsa-miR-326
- hsa-miR-1909-5p
- hsa-miR-155-5p
- hsa-miR-744-5p
- hsa-miR-331-3p
- hsa-miR-100-5p
- hsa-miR-34a-5p
- hsa-miR-192-5p
- hsa-miR-26b-5p
- hsa-miR-92b-3p
- hsa-miR-193b-3p
- hsa-miR-342-3p
- hsa-miR-877-3p
- hsa-miR-1260b
- hsa-miR-320a-3p
- hsa-miR-221-3p
- hsa-miR-124-3p
- hsa-miR-29c-3p
- hsa-miR-328-3p
- hsa-miR-500a-3p
- hsa-miR-215-5p
- hsa-miR-29b-3p
- hsa-miR-320b
- hsa-miR-92a-3p
- hsa-miR-30a-5p
- hsa-miR-1-3p
- hsa-miR-29a-3p
- hsa-miR-24-3p
- hsa-miR-31-3p
- hsa-miR-17-3p
- hsa-miR-22-5p
- hsa-miR-615-3p
- hsa-miR-181b-5p
- hsa-miR-1296-5p
- hsa-miR-186-5p
- hsa-miR-505-3p
- hsa-miR-296-3p
